GO term: ganglioside metabolic process
Species: Sus scrofa
Database: Gene Ontology annotations
Description: The chemical reactions and pathways involving ceramide oligosaccharides carrying in addition to other sugar residues, one or more sialic acid residues.
Identifier: GO:0001573
Synonyms: ganglioside metabolism
Parent terms: is a ceramide metabolic process; is a glycosphingolipid metabolic process
Child terms with annotated genes: ganglioside biosynthetic process (12); ganglioside catabolic process (8)
Aspect: biological process
Evidence codes: IEA electronic annotation

Genes annotated directly (1):
- CLN6 (CLN6 transmembrane ER protein): involved in, IEA

Further genes annotated to more specific terms (20):
- B3GALT4 (beta-1,3-galactosyltransferase 4)
- B4GALNT1 (beta-1,4-N-acetyl-galactosaminyltransferase 1)
- B4GALT5 (beta-1,4-galactosyltransferase 5)
- B4GALT6 (beta-1,4-galactosyltransferase 6)
- GLB1 (galactosidase beta 1)
- GM2A (ganglioside GM2 activator)
- HEXA (hexosaminidase subunit alpha)
- HEXB (hexosaminidase subunit beta)
- NEU1 (neuraminidase 1)
- NEU2 (neuraminidase 2)
- NEU3 (neuraminidase 3)
- NEU4 (neuraminidase 4)
- ST3GAL1 (ST3 beta-galactoside alpha-2,3-sialyltransferase 1)
- ST3GAL2 (ST3 beta-galactoside alpha-2,3-sialyltransferase 2)
- ST6GALNAC3 (ST6 N-acetylgalactosaminide alpha-2,6-sialyltransferase 3)
- ST6GALNAC4 (ST6 N-acetylgalactosaminide alpha-2,6-sialyltransferase 4)
- ST6GALNAC5 (ST6 N-acetylgalactosaminide alpha-2,6-sialyltransferase 5)
- ST6GALNAC6 (ST6 N-acetylgalactosaminide alpha-2,6-sialyltransferase 6)
- ST8SIA4 (ST8 alpha-N-acetyl-neuraminide alpha-2,8-sialyltransferase 4)
- ST8SIA6 (ST8 alpha-N-acetyl-neuraminide alpha-2,8-sialyltransferase 6)
